# NPM1

Organism: Homo sapiens
Source: miEAA, miRTarBase mature

microRNAs (48):
hsa-miR-607 hsa-miR-4468 hsa-miR-149-5p hsa-miR-6888-5p hsa-miR-3173-3p hsa-miR-93-3p hsa-miR-31-5p hsa-miR-3529-3p hsa-miR-125a-5p hsa-miR-320a-3p hsa-miR-25-3p hsa-miR-125b-5p hsa-miR-16-1-3p hsa-miR-3164 hsa-miR-15b-5p hsa-miR-6809-5p hsa-miR-3121-3p hsa-miR-23b-3p hsa-miR-598-3p hsa-miR-4428 hsa-miR-2115-3p hsa-miR-520d-5p hsa-miR-134-5p hsa-miR-3118 hsa-miR-524-5p
hsa-miR-8053 hsa-miR-586 hsa-miR-4709-5p hsa-miR-4696 hsa-miR-8087 hsa-miR-4450 hsa-miR-182-5p hsa-miR-144-3p hsa-miR-5186 hsa-miR-296-3p hsa-miR-92b-3p hsa-miR-6891-5p hsa-miR-646 hsa-miR-4484 hsa-miR-193b-3p hsa-miR-625-5p hsa-miR-4521 hsa-miR-92a-3p hsa-miR-421 hsa-miR-5197-3p hsa-miR-93-5p hsa-miR-6820-3p hsa-miR-3671
